gga-miR-1623
Gallus gallus, miRDB v6.0

Method: targets predicted by MirTarget, scored from 50 to 100; a score above 80 is most likely real

Predicted targets, score 80 to 90 (92):
ANKRD6, AR, ARF4, ARHGDIA, ARHGEF18, ATG4A, B3GNT2, CALM1, CBP2Q1A, CCDC148, CCDC88B, CCR7, CHM, CRKL, CTNNB1, CTTNBP2NL, CUBN, DHX29, DIPK1B, DNAJC30, EPDR1, FA2H, FOXO1, G2E3, GCNT1,
GDA, GMPPA, GMPR2, GNB4, GOLPH3, GPR6, HN1L, HSF2, JAK2, JUP, KANK1, KAT6B, KCNH8, KCTD6, KIF21B, KLF12, KPNA4, LOC107049174, LOC422151, LRCH2, MAD2L1, MAGI3, MBNL3, MFSD6, MMADHC,
MOB4, MORC1, MPPED1, MYO1B, NDEL1, PDCD6IP, PFN2, PGAP4, PGRMC1, PGS1, PLEKHA3, PPM1G, PPP4R2, PTPRB, RFTN1, RPP40, RPS6KA6, RSBN1L, SCN3A, SCN4B, SEH1L, SH3BGRL, SIPA1L2, SLC45A1, SOCS1L,
SPRED2, TBC1D5, TIMP3, TLE1, TMEM161A, TRAF3, TXLNB, TXNDC5, UBL3, ULK3, VPS26A, VPS4B, WDR81, YRDC, ZDHHC17, ZEB1, ZFAND5

Predicted targets, score 90 to 100 (55):
STK39, IQCE, CSDE1, DRG2, PAFAH1B1, APP, MBNL1, MAP2, LACC1, RCSD1, KIF3C, MIGA2, RAD21, TMEM215, PACRG, UBE3C, SCN2A, ERGIC2, SKI, DAW1, PRKAR2A, ZEB2, IQGAP2, PRRG3, TEAD1,
EIF5B, GIT2, RAB11FIP4, U2SURP, ZNF608, TCEA1, LDLRAP1, ZXDC, ADCY3, PCYT1B, MTMR10, ACER3, DDB2, NRAS, ACADSB, PLEKHF2, SERPINB6, XKR6, HEY2, MMEL1, FER, SEPTIN2, TDRP, IL6ST, TAOK3,
LPP, OTUD7A, RNF165, ARHGAP33, JARID2

Transcript models since retired from RefSeq, score 80 or more (96):
XM_003642990, XM_004937722, XM_004937723, XM_004937725, XM_004937731, XM_004938794, XM_004942428, XM_004942430, XM_004942659, XM_004942771, XM_004949695, XM_015275133, XM_015275134, XM_015275135, XM_015275136, XM_015275137, XM_015275138, XM_015275139, XM_015275707, XM_015278054, XM_015278055, XM_015278056, XM_015278058, XM_015278513, XM_015278514,
XM_015278515, XM_015279003, XM_015279004, XM_015279095, XM_015279914, XM_015280065, XM_015280066, XM_015280885, XM_015282170, XM_015282943, XM_015282946, XM_015284328, XM_015284329, XM_015284330, XM_015284332, XM_015284333, XM_015284394, XM_015284396, XM_015284397, XM_015284398, XM_015287020, XM_015287022, XM_015287023, XM_015287364, XM_015288661,
XM_015288662, XM_015288673, XM_015288794, XM_015288799, XM_015288805, XM_015288813, XM_015289318, XM_015289319, XM_015289322, XM_015289323, XM_015289325, XM_015289327, XM_015289328, XM_015289329, XM_015289330, XM_015289331, XM_015289332, XM_015289333, XM_015289334, XM_015289339, XM_015289340, XM_015289342, XM_015289631, XM_015289633, XM_015289634,
XM_015289635, XM_015289692, XM_015291435, XM_015291436, XM_015291438, XM_015291439, XM_015291440, XM_015291508, XM_015291550, XM_015293332, XM_015294808, XM_015295900, XM_015298362, XM_015298876, XM_015298933, XM_015299375, XM_015299376, XM_415171, XM_415936, XM_420680, XM_425086
